Organism: Homo sapiens
Source: Harmonizome dataset HMDB Metabolites of Enzymes
Set type: metabolite
Association: protein-metabolite associations by manual literature curation
Measurement: association by literature curation

Genes (34):
- APOC3 (apolipoprotein C3)
- MOGAT1 (monoacylglycerol O-acyltransferase 1)
- CD36 (CD36 molecule (CD36 blood group))
- CES1 (carboxylesterase 1)
- PNLIPRP2 (pancreatic lipase related protein 2 (gene/pseudogene))
- PLB1 (phospholipase B1)
- MOGAT3 (monoacylglycerol O-acyltransferase 3)
- LIPC (lipase C, hepatic type)
- APOA5 (apolipoprotein A5)
- LPL (lipoprotein lipase)
- LIPG (lipase G, endothelial type)
- CPT1B (carnitine palmitoyltransferase 1B)
- MTTP (microsomal triglyceride transfer protein)
- SLC27A1 (solute carrier family 27 member 1)
- CEL (carboxyl ester lipase)
- P4HB (prolyl 4-hydroxylase subunit beta)
- LIPE (lipase E, hormone sensitive type)
- DGAT2 (diacylglycerol O-acyltransferase 2)
- DGAT1 (diacylglycerol O-acyltransferase 1)
- APOB (apolipoprotein B)
- APOE (apolipoprotein E)
- APOA1 (apolipoprotein A1)
- MOGAT2 (monoacylglycerol O-acyltransferase 2)
- PNPLA3 (patatin like domain 3, 1-acylglycerol-3-phosphate O-acyltransferase)
- LIPF (lipase F, gastric type)
- LIPA (lipase A, lysosomal acid type)
- PNLIP (pancreatic lipase)
- CPT1A (carnitine palmitoyltransferase 1A)
- APOA4 (apolipoprotein A4)
- MGLL (monoglyceride lipase)
- PNLIPRP1 (pancreatic lipase related protein 1)
- PNPLA4 (patatin like domain 4, phospholipase and triacylglycerol lipase)
- CETP (cholesteryl ester transfer protein)
- CPT2 (carnitine palmitoyltransferase 2)

Set: TG(22:2(13Z,16Z)/20:4(5Z,8Z,11Z,14Z)/22:5(7Z,10Z,13Z,16Z,19Z))
Link: http://www.hmdb.ca/metabolites/HMDB54538
